Organism: Homo sapiens
Source: Gene Ontology annotations
Aspect: biological process
Evidence codes: IDA direct assay; IEA electronic annotation; IMP mutant phenotype

Genes annotated directly (6):
- TKFC (triokinase and FMN cyclase): involved in, IDA PMID:4688871
- GNPTAB (N-acetylglucosamine-1-phosphate transferase subunits alpha and beta): involved in, IDA PMID:19955174; IDA PMID:23733939; IEA
- FGGY: involved in, IDA PMID:27909055
- HK1 (hexokinase 1): involved in, IMP PMID:27374331; IEA
- GNPTG (N-acetylglucosamine-1-phosphate transferase subunit gamma): involved in, IDA PMID:19955174
- POMK (protein O-mannose kinase): involved in, IDA PMID:23929950

Genes annotated directly: involved in, IEA (5):
GALK1, FCSK, GALK2, EPM2A, RBKS

Complexes and other annotated entities (1):
- N-acetylglucosamine-1-phosphotransferase complex: involved in, IDA PMID:19955174

GO term: carbohydrate phosphorylation
The process of introducing a phosphate group into a carbohydrate, any organic compound based on the general formula Cx(H2O)y.
Identifier: GO:0046835
Parent terms: is a carbohydrate metabolic process; is a phosphorylation
